Organism: Gallus gallus
Source: Gene Ontology annotations
Aspect: molecular function
Evidence codes: IEA electronic annotation

Genes annotated directly (1):
- RPUSD2 (RNA pseudouridylate synthase domain containing 2): enables, IEA

GO term: tRNA pseudouridine(31) synthase activity
Catalysis of the reaction: uridine(31) in tRNA = pseudouridine(31) in tRNA.
Identifier: GO:0160152
Parent terms: is a tRNA pseudouridine synthase activity
